GO term: positive regulation of multicellular organismal process
Species: Danio rerio
Database: Gene Ontology annotations
Description: Any process that activates or increases the frequency, rate or extent of an organismal process, any of the processes pertinent to the function of an organism above the cellular level; includes the integrated processes of tissues and organs.
Identifier: GO:0051240
Synonyms: up regulation of multicellular organismal process; up-regulation of multicellular organismal process; upregulation of multicellular organismal process
Parent terms: is a positive regulation of biological process; is a regulation of multicellular organismal process
Regulates: positively regulates multicellular organismal process
Child terms with annotated genes: positive regulation of cytokine production (29); positive regulation of epithelial to mesenchymal transition (5); positive regulation of muscle hypertrophy (2); positive regulation of muscle adaptation (1); positive regulation of nervous system process (7); positive regulation of embryonic development (5); positive regulation of ossification (3); positive regulation of bone resorption (2); positive regulation of vasoconstriction (6); positive regulation of muscle contraction (9); positive regulation of organ growth (2); positive regulation of behavior (4); positive regulation of muscle organ development (3); positive regulation of coagulation (8); positive regulation of cell activation (23); positive regulation of nervous system development (52); positive regulation of cartilage development (5); positive regulation of branching involved in ureteric bud morphogenesis (2); positive regulation of animal organ morphogenesis (1); positive regulation of trophoblast cell migration (1); positive regulation of retina development in camera-type eye (3); positive regulation of bone development (1); positive regulation of fear response (1); positive regulation of blood circulation (6); positive regulation of hemopoiesis (8); positive regulation of vasculature development (23); positive regulation of adipose tissue development (1); positive regulation of epithelial tube formation (1); positive regulation of oogenesis (1); positive regulation of pancreatic A cell differentiation (1); positive regulation of steroid hormone secretion (2)
Aspect: biological process
Evidence codes: IEA electronic annotation

Genes annotated directly: involved in, IEA (8):
bmp7b ccn1 eys kdm1a mtor si:ch211-106h11.3 zbtb16a zbtb16b

Further genes annotated to more specific terms (189):
abcd1, adm2b, adma, admb, adra1d, agrp, alk, alx1, ambra1a, ambra1b, apela, apln, aplnra, aplnrb, atoh7, atp6v1h, atpsckmt, atraid, avpr2aa, avpr2ab, avpr2b.1, b2m, b2ml, batf, bcl6aa,
brd4, cactin, caprin2, caspa, caspb, ccm2, cdh2, cfap20, cgasa, chd7, chodl, chrm3a, clec11a, clstn1, clstn2a, clstn2b, clstn3, cpt1b, csf1ra, dab2, ddx46, dhrs12la, dock8, dscamb, edn2,
egfl6, elavl1a, elmo1, emilin2a, emilin2b, ephb3a, ezh2, f2, f2r2.2, fadd, fga, fgf19, fgf1a, fgf3, fgf8a, fshb, fstl1a, fxr1, gapdh, gata2a, gata3, gdnfa, gper1, gpr183a, gpr183b,
grp, hdac1, hspa4l, il15l, il17ra1a, il17rc, il17rel, ins, itgb1a, jupa, kat2a, kdr, kdrl, kmt5b, l1cama, l1camb, lef1, lhb, lhx1a, loxl2a, loxl2b, lrrc4ba, lrrc4bb, mavs, metrn,
mhc2d4b, mhc2d8.35a1, mhc2d8.35b2, mhc2d8.46a, mhc2dbb, mhc2dga, mhc2dhb, mt2, mtdhb, mtpn, mxra5a, myf6, mylka, mymk, myod1, myrf, neurl1aa, neurl1ab, neurod4, neurod6a, nfam1, nlrp1, npy, nsmfb, numbl,
obscna, obsl1b, olfm1a, opa1, oxtra, oxtrb, panx1b, pknox2, plxnb1a, plxnb3, plxnc1, ptch2, ptger3, pycard, rack1, rapgef3, rnf10, runx1, sash3, scamp5a, serpinf2a, shtn1, si:ch211-167j9.5, si:ch211-202p1.5, si:ch211-204c21.1,
si:dkey-163m14.2, si:dkey-163m14.6, si:zfos-741a10.3, sirt1, slitrk1, slitrk2, slitrk3b, slitrk4, slitrk5b, slitrk6, sox5, sox9a, spast, spx, srpx2, stat3, sting1, stmp1, sulf2a, swap70b, tafazzin, tapt1b, tek, tenm4, tirap,
tlr8b, tmem64, tncb, tnfrsf11a, tp53bp1, ttn.1, utp15, vegfaa, wu:fl23c11, zar1, zgc:153759, zmp:0000001006, znf16l, znf335
